# Cardiac Arrest

Organism: Homo sapiens
Source: Harmonizome dataset DisGeNET Gene-Disease Associations
Set type: disease
Association: gene-disease associations curated from genetic association studies
Measurement: genetic association by data aggregation from genome-wide association and other genetic association studies

A congestive heart failure characterized by a sudden stop in effective blood circulation due to the failure of the heart to contract effectively or at all. (Human Disease Ontology, DOID_0060319)

Genes (387):
ABCC8, ABCC9, ACCS, ACE, ACHE, ACLY, ACSS2, ACTB, ADCY6, ADH5, ADRB2, AFG3L2, AGBL2, AHSA1, AIF1, AIMP2, AKAP9, AKR1B10, AKT1, ALB, ALOX15, AMBP, ANG, ANGPT1, ANGPT2,
ANGPTL3, ANGPTL4, ANXA1, ANXA6, APOE, AQP4, AR, ARHGEF7, ARSA, ASCC1, ASIC1, ATN1, ATP1A3, ATR, ATXN1, ATXN10, ATXN2, ATXN3, ATXN7, AVPR1B, AVPR2, AZIN2, BAX, BCL11A, BCL2,
BDNF, BTBD8, C9orf72, CACNA1A, CACNA1C, CACNA1G, CACNA2D1, CACNB2, CALCR, CALM1, CALM2, CALM3, CALR, CAPN1, CAPS, CASP3, CASQ2, CAT, CBS, CCL2, CCL3, CCL5, CD28, CD40, CD40LG,
CDC7, CDKN1A, CDKN2A, CEBPZ, CEP85L, CPLANE1, CRISP2, CRK, CRP, CSF2, CSF3, CSTB, CXCL8, CYP46A1, DAB1, DCTN6, DDX53, DNAAF9, DNM1L, DSP, DUOX1, DUOX2, DYNLL1, EDN1, EGFR,
EIF4EBP1, ELANE, ELOVL4, ELOVL5, ENO2, EPHB4, ERBB2, ERBIN, ESR1, ETFA, F2R, F5, FAN1, FBN1, FGF14, FGF2, FPR1, FXN, G6PD, GABPA, GAD2, GADL1, GAPDH, GBA1, GCLC,
GDF15, GFAP, GPC5, GPD1L, GRAP2, GRK2, GSR, GSTK1, GSTM1, GSTM2, GSTP1, GSTT1, HAVCR1, HBA1, HBA2, HBB, HBG1, HBG2, HBS1L, HCN4, HCRT, HDAC2, HIF1A, HK2, HLA-A,
HLA-B, HLA-C, HLA-DQB1, HLA-DRB1, HMGB1, HMGCL, HMOX1, HPGDS, HPSE, HSD11B2, HSPA5, HTR1E, ICAM1, IFI27, IFNG, IFRD1, IGF1, IGFALS, IL10, IL11, IL13, IL17A, IL17D, IL18, IL1B,
IL2, IL27, IL37, IL4R, IL6, IL7, INS, INSRR, ITGA2B, ITGB1, ITPR1, ITPR3, KCNC3, KCND2, KCND3, KCNE1, KCNE3, KCNE5, KCNH2, KCNJ2, KCNJ5, KCNJ8, KCNQ1, KLF1, KRAS,
LAMC2, LBR, LCN2, LGALS3, LIPA, LMNA, LOC102724560, LPCAT1, LTC4S, LUC7L3, LY6E, MAPK1, MAPK14, MAPK3, MASP2, MBL2, MEFV, MGLL, MIPEP, MLC1, MME, MMP9, MPO, MT-CO1, MT-CO2,
MTHFR, MTMR11, MTOR, MTSS1, MUC1, MVP, MYB, MYBPC3, MYCN, MYDGF, NCAM1, NDUFB11, NEFL, NEUROD1, NFE2L2, NFKB1, NHS, NLK, NLRP3, NOP56, NOS1AP, NOS2, NOX4, NT5E, OAT,
OR2AG1, OSCAR, PAPPA, PAX5, PDE4A, PDYN, PGF, PGR, PHLPP1, PIK3CA, PIK3CB, PIK3CD, PIK3CG, PKP2, PLA2G15, PLA2G1B, PLA2R1, PLAT, PLB1, PLEKHG4, PLN, PMCH, PMS2, POLDIP2, POLG,
POMC, POR, PPA2, PPP1R15A, PPP2R2B, PRKAG2, PRKCG, PRSS55, PSMD9, PTGS1, PTGS2, PTPA, PVR, RAN, RANGRF, RAPGEF5, RBM45, REN, RETN, RHBDF1, RNF19A, ROS1, RPS6KB1, RYR2, S100A1,
S100B, SCD, SCN10A, SCN1B, SCN2A, SCN2B, SCN3B, SCN5A, SCT, SDC1, SELE, SELP, SEMA3A, SEMA3F, SERPIND1, SGSM3, SIGMAR1, SLC19A2, SLC25A4, SLC25A6, SLC2A10, SLC4A3, SLC6A8, SLC7A7, SLCO1A2,
SLCO1B1, SLCO6A1, SLITRK1, SLMAP, SMN1, SOD1, SPTBN2, SPZ1, SS18L1, SST, SSTR1, SSTR4, SSTR5, STAT3, STUB1, SYN1, SYP, TANGO2, TBP, TBX19, TEK, TFRC, TGFBR1, TGFBR2, TGM6,
THBS1, TICAM2, TIMP3, TLR4, TM7SF2, TMED7, TMED7-TICAM2, TMSB4X, TNF, TNFRSF6B, TNFRSF8, TNFSF14, TNFSF15, TNNI3, TP53, TPO, TRDN, TRPM4, TSPYL1, TTBK2, TTR, TWNK, UBASH3B, UGCG, UGT1A1,
UGT1A10, UGT1A4, UGT1A6, UGT1A7, UGT1A8, VEGFA, VHL, VSX2, WWOX, YWHAZ, ZEB2, ZNRD2

Link: https://www.disgenet.org/browser/0/1/0/C0018790
